Organism: Homo sapiens
Source: Rat Genome Database disease ontology annotations
Evidence codes: IAGP association of genotype and phenotype; ISS sequence or structural similarity

Genes annotated directly (4):
- BPTF (bromodomain PHD finger transcription factor): IAGP from ClinVar; IAGP from OMIM; IAGP from ClinVar PMID:25741868; 3 more
- CACNA1C (calcium voltage-gated channel subunit alpha1 C): IAGP from ClinVar PMID:25741868
- SCAF4 (SR-related CTD associated factor 4): IAGP from ClinVar PMID:25741868
- SETD1A (SET domain containing 1A, histone lysine methyltransferase): IAGP from ClinVar PMID:25741868

Disease: neurodevelopmental disorder with dysmorphic facies and distal limb anomalies
An autosomal dominant intellectual developmental disorder characterized by developmental delay, intellectual disability, speech delay, postnatal microcephaly, and dysmorphic features that has material basis in heterozygous mutation in the BPTF gene on chromosome 17q24.2.
Identifier: DOID:0070514
Synonyms: NEDDFL
Parent terms: is a autosomal dominant intellectual developmental disorder
